# 3alpha,7alpha,12alpha-trihydroxy-5beta-cholestanoyl-CoA 24-hydroxylase activity

Organism: Macaca mulatta
Source: Gene Ontology annotations
Aspect: molecular function
Evidence codes: IBA biological aspect of ancestor; IEA electronic annotation

Catalysis of the reaction: (25R)-3alpha,7alpha,12alpha-trihydroxy-5beta-cholestan-26-oyl-CoA + H2O + acceptor = (24R,25R)-3alpha,7alpha,12alpha,24-tetrahydroxy-5beta-cholestan-26-oyl-CoA + reduced acceptor.

Genes annotated directly (1):
- ACOX2 (acyl-CoA oxidase 2): enables, IBA; IEA

Identifier: GO:0033791
Parent terms: is a oxidoreductase activity, acting on CH or CH2 groups
